apoptotic process involved in heart morphogenesis
Mus musculus, Gene Ontology annotations

Any apoptotic process that contributes to the shaping of the heart.

Identifier: GO:0003278
Parent terms: is a apoptotic process involved in morphogenesis; part of heart morphogenesis
Aspect: biological process
Evidence codes: IMP mutant phenotype

Genes annotated directly (3):
- Hand2 (heart and neural crest derivatives expressed 2): acts upstream of or within, IMP PMID:11784028
- Ccn1 (cellular communication network factor 1): acts upstream of or within, IMP (occurs in atrioventricular endocardial cushion) PMID:17023674
- Nkx2-5 (NK2 homeobox 5): acts upstream of or within, IMP (occurs in heart) PMID:16510504
